protein insertion into mitochondrial outer membrane
Caenorhabditis elegans, Gene Ontology annotations

The process comprising the insertion of proteins from outside the organelle into the mitochondrial outer membrane, mediated by large outer membrane translocase complexes.

Identifier: GO:0045040
Synonyms: mitochondrial outer membrane protein import; protein import into mitochondrial outer membrane; protein transport into mitochondrial outer membrane
Parent terms: is a outer mitochondrial membrane organization; is a protein insertion into mitochondrial membrane
Aspect: biological process
Evidence codes: IBA biological aspect of ancestor

Genes annotated directly (3):
- gop-3 (SAM50-like protein gop-3): involved in, IBA
- mtx-1 (Metaxin-1 homolog): involved in, IBA
- mtx-2 (Metaxin-2 homolog): involved in, IBA
